GW-3600
Homo sapiens, Probes & Drugs

Targets (5):
- PDE7A (phosphodiesterase 7A): biochemical pActivity 5.1
- PDE4A (phosphodiesterase 4A): biochemical pActivity 9.0
- PDE4C (phosphodiesterase 4C): biochemical pActivity 9.0
- PDE4D (phosphodiesterase 4D): biochemical pActivity 9.0
- PDE4B (phosphodiesterase 4B): biochemical pActivity 9.0
